# regulation of synaptic vesicle endocytosis

Organism: Mus musculus
Source: Gene Ontology annotations
Aspect: biological process
Evidence codes: IBA biological aspect of ancestor; IDA direct assay; IEA electronic annotation; IEP expression pattern; IMP mutant phenotype; ISO sequence orthology

Any process that modulates the frequency, rate or extent of synaptic vesicle endocytosis.

Genes annotated directly (20):
- Actb (actin, beta): involved in, IDA (occurs in calyx of Held) PMID:27840001; IDA (occurs in Schaffer collateral - CA1 synapse) PMID:27840001; IDA (occurs in hippocampal formation) PMID:27840001; IMP (occurs in calyx of Held) PMID:27840001; 2 more
- Actg1 (actin, gamma, cytoplasmic 1): involved in, IDA (occurs in calyx of Held) PMID:27840001; IDA (occurs in Schaffer collateral - CA1 synapse) PMID:27840001; IDA (occurs in hippocampal formation) PMID:27840001; IMP (occurs in calyx of Held) PMID:27840001; 2 more
- Arpc3 (actin related protein 2/3 complex, subunit 3): involved in, IDA PMID:34269176; IMP PMID:34269176
- Btbd9 (BTB domain containing 9): acts upstream of or within, IMP PMID:22536397
- Calm1 (calmodulin 1): involved in, IEA
- Calm2 (calmodulin 2): involved in, IEA
- Calm3 (calmodulin 3): involved in, IEA
- Cxadr (coxsackie virus and adenovirus receptor): involved in, IDA (occurs in glutamatergic synapse; occurs in hippocampal formation) PMID:31043663; IMP (occurs in glutamatergic synapse; occurs in hippocampal formation) PMID:31043663
- Dgkq (diacylglycerol kinase, theta): involved in, IDA (occurs in glutamatergic synapse; occurs in cerebral cortex) PMID:26748701; IMP (occurs in glutamatergic synapse; occurs in cerebral cortex) PMID:26748701
- Kcnc3 (potassium voltage gated channel, Shaw-related subfamily, member 3): involved in, IDA (occurs in calyx of Held) PMID:33508244; IMP (occurs in calyx of Held) PMID:33508244
- Lrrk2 (leucine-rich repeat kinase 2): involved in, IDA (occurs in glutamatergic synapse; occurs in hippocampal formation) PMID:25501810; IDA (occurs in striatum) PMID:25501810; IMP (occurs in glutamatergic synapse; occurs in hippocampal formation) PMID:25501810; IMP (occurs in striatum) PMID:25501810; 1 more
- Ophn1 (oligophrenin 1): involved in, ISO; IEA
- Park7 (Parkinson disease (autosomal recessive, early onset) 7): involved in, IDA (occurs in cerebral cortex) PMID:29386384; IMP (occurs in cerebral cortex) PMID:29386384
- Pip5k1c (phosphatidylinositol-4-phosphate 5-kinase, type 1 gamma): involved in, IDA (occurs in neocortex) PMID:15386003; IMP (occurs in neocortex) PMID:15386003
- Ppp3cb (protein phosphatase 3, catalytic subunit, beta isoform): involved in, IDA (occurs in glutamatergic synapse; occurs in hippocampal formation) PMID:20810903; IMP (occurs in glutamatergic synapse; occurs in hippocampal formation) PMID:20810903
- Prkn (parkin RBR E3 ubiquitin protein ligase): involved in, IDA (occurs in dopaminergic synapse; occurs in striatum) PMID:29311685; IEP (occurs in dopaminergic synapse; occurs in striatum) PMID:29311685; IMP (occurs in dopaminergic synapse; occurs in striatum) PMID:29311685
- Rac1 (Rac family small GTPase 1): involved in, IDA (occurs in glutamatergic synapse; occurs in hippocampal formation) PMID:34269176; IMP (occurs in glutamatergic synapse; occurs in hippocampal formation) PMID:34269176
- Rock1 (Rho-associated coiled-coil containing protein kinase 1): involved in, IEA; ISO
- Snx9 (sorting nexin 9): involved in, ISO; IEA
- Syt11 (synaptotagmin XI): involved in, IDA (occurs in dopaminergic synapse; occurs in midbrain) PMID:29311685; IMP (occurs in dopaminergic synapse; occurs in midbrain) PMID:29311685

Genes annotated directly: involved in, ISO (11):
Scamp5, Snap91, Vamp4, Bcl2l1, Dnm1, Sh3gl1, Ppp3cc, Mylk, Slc17a7, Picalm, Syt7

Further genes annotated to more specific terms (6):
- Abca13 (ATP-binding cassette, sub-family A member 13)
- Ap2m1 (adaptor-related protein complex 2, mu 1 subunit)
- Dnm1l (dynamin 1-like)
- Mff (mitochondrial fission factor)
- Nlgn1 (neuroligin 1)
- Tor1a (torsin family 1, member A (torsin A))

Identifier: GO:1900242
Parent terms: is a regulation of endocytosis; is a regulation of synaptic vesicle recycling
Regulates: regulates synaptic vesicle endocytosis
Child terms with annotated genes: negative regulation of synaptic vesicle endocytosis (1); positive regulation of synaptic vesicle endocytosis (13)
